Disease: Dyschromatosis Universalis Hereditaria 1
Species: Rattus norvegicus
Database: Rat Genome Database disease ontology annotations
Description: Dyschromatosis universalis hereditaria (DUH) is a rare autosomal dominant genodermatosis characterized by irregularly shaped, asymptomatic hyper- and hypopigmented macules that appear in infancy or early childhood and occur in a generalized distribution over the trunk, limbs, and sometimes the face. Involvement of the palms or soles is unusual. Abnormalities of hair and nails have been reported, and DUH may be associated with abnormalities of dermal connective tissue, nerve tissue, or other systemic complications. Dyschromatosis universalis hereditaria-1 (DUH1) is caused by heterozygous mutation in the SASH1 gene on chromosome 6q24. (OMIM)
Identifier: DOID:9002761
Synonyms: DUH1
Parent terms: is a dyschromatosis universalis hereditaria
Evidence codes: ISO sequence orthology

Genes annotated directly (1):
- Sash1 (SAM and SH3 domain containing 1): ISO from CTD; ISO from OMIM; ISO from ClinVar PMID:23333244
